Gene set: trophectoderm
Species: Homo sapiens
Database: Harmonizome dataset GeneRIF Biological Term Annotations
Description: Trophoblast: esp : the outer layer of the mammalian blastocyst after differentiation of the ectoderm, mesoderm, and endoderm when the outer layer is continuous with the ectoderm of the embryo. (BRENDA Tissue and Enzyme Source Ontology, BTO_0001840)
Set type: biological term
Association: gene-biological term associations from literature-supported statements describing functions of genes
Measurement: association by literature curation

Genes (9):
- CDX2 (caudal type homeobox 2)
- CXCL10 (C-X-C motif chemokine ligand 10)
- KCNN3 (potassium calcium-activated channel subfamily N member 3)
- LGALS1 (galectin 1)
- MAPK1 (mitogen-activated protein kinase 1)
- MAPK3 (mitogen-activated protein kinase 3)
- NANOG (Nanog homeobox)
- POU5F1 (POU class 5 homeobox 1)
- TRO (trophinin)
